Phenotype: lipid catabolic process
Species: Danio rerio
Database: ZFIN single-gene phenotypes, by affected structure or process
Description: The chemical reactions and pathways resulting in the breakdown of lipids, compounds soluble in an organic solvent but not, or sparingly, in an aqueous solvent.
Identifier: GO:0016042
Synonyms: lipid breakdown; lipid catabolism; lipid degradation; lipolysis
Parent terms: is a lipid metabolic process; is a catabolic process
Child terms with annotated genes: isoprenoid catabolic process (2); fatty acid catabolic process (2)
Aspect: biological process

Genes whose perturbation gives this phenotype (1):
- cobll1a (cordon-bleu WH2 repeat protein like 1a): (decreased process quality) cobll1a<hn17/hn17> (TU) ZDB-PUB-240503-14

Further genes annotated to more specific terms (4):
- cpt1aa (carnitine palmitoyltransferase 1Aa (liver))
- cyp26b1 (cytochrome P450 family 26 subfamily B member 1)
- tp53 (tumor protein p53)
- zic1 (zic family member 1 (odd-paired homolog, Drosophila))
